Gene set: mir211
Organism: Homo sapiens
Source: Harmonizome dataset GeneRIF Biological Term Annotations
Set type: biological term
Association: gene-biological term associations from literature-supported statements describing functions of genes
Measurement: association by literature curation

Genes (11):
TUSC7, TGFBR2, MIR211, ANGPT1, NUAK1, MITF, KCNMA1, POU3F2, MMP9, MIR200C, MIR205
